Primary Malignant Liver Neoplasm
Homo sapiens, Enrichr library DisGeNET

Set type: genes associated with a disease
Resource: https://www.disgenet.org

Genes (26):
IL6, AFP, CYP3A5, LAPTM4B, BCL10, MIR34A, CYP2C19, SERPINB4, ABCB1, SERPINB3, CCNA2, HGF, TBC1D9, MIR146A, TP53, PTEN, BRD2, GLUL, NDC80, CYP2D6, KRAS, CASP3, HYCC1, MTHFR, IGF2,
HMBS
